# positive regulation of phospholipid catabolic process

Organism: Mus musculus
Source: Gene Ontology annotations
Aspect: biological process
Evidence codes: IEA electronic annotation; ISO sequence orthology

Any process that increases the rate, frequency, or extent of phospholipid catabolism, the chemical reactions and pathways resulting in the breakdown of phospholipids, any lipid containing phosphoric acid as a mono- or diester.

Genes annotated directly (3):
- Apoc2 (apolipoprotein C2): involved in, IEA; ISO
- Pla2g5 (phospholipase A2, group V): involved in, ISO
- Pla2g6 (phospholipase A2, group VI): involved in, ISO

Further genes annotated to more specific terms (2):
Enpp7, Prkcd

Identifier: GO:0060697
Parent terms: is a positive regulation of lipid catabolic process; is a regulation of phospholipid catabolic process; is a positive regulation of phospholipid metabolic process
Regulates: positively regulates phospholipid catabolic process
Child terms with annotated genes: positive regulation of sphingomyelin catabolic process (2)
